# IGFBP1

Organism: Homo sapiens
Source: Enrichr library BioPlex 2017
Set type: proteins that physically interact with the named protein or belong to its complex
Resource: http://bioplex.hms.harvard.edu/

Genes (20):
- CTBP2 (C-terminal binding protein 2)
- GTPBP2 (GTP binding protein 2)
- NDST2 (N-deacetylase and N-sulfotransferase 2)
- SMOC1 (SPARC related modular calcium binding 1)
- TIMP3 (TIMP metallopeptidase inhibitor 3)
- TIMP1 (TIMP metallopeptidase inhibitor 1)
- ADAMTS1 (ADAM metallopeptidase with thrombospondin type 1 motif 1)
- PLXDC2 (plexin domain containing 2)
- GNB2 (G protein subunit beta 2)
- SUSD5 (sushi domain containing 5)
- LMF2 (lipase maturation factor 2)
- TRIP6 (thyroid hormone receptor interactor 6)
- PTPN3 (protein tyrosine phosphatase non-receptor type 3)
- IGF2 (insulin like growth factor 2)
- CD59 (CD59 molecule (CD59 blood group))
- ZNF664 (zinc finger protein 664)
- USP46 (ubiquitin specific peptidase 46)
- PLAT (plasminogen activator, tissue type)
- ZNF696 (zinc finger protein 696)
- CTBP1 (C-terminal binding protein 1)
